Set: GPCR downstream signaling
Species: Homo sapiens
Database: Harmonizome dataset Reactome Pathways 2014
Link: http://www.reactome.org/PathwayBrowser/#/R-HSA-388396
Set type: pathway

Genes (965):
GRM8, OR51F1, TAAR1, OR10C1, OR2T8, IL2RG, GRM5, FPR1, OR5M9, OR2L13, ITPR1, IL2RA, VIPR1, OR51A4, PTH2, OR11H7, OR52E8, VIP, TAS2R31, VAV3, OR13A1, CSF2RB, EDN1, P2RY1, GNG8,
HTR1A, ECT2, DGKG, OR51E2, OR14I1, RRH, OR1A2, PTAFR, CCKAR, MTNR1B, GAB2, ADCY5, HRH3, OR56B1, PTGDR2, LTB4R, GNA14, OR4L1, DRD3, OR4A47, RGS2, OR10A6, OR9A4, CXCL9, CXCL8,
OR4Q2, OR10G7, OR4D6, OR4D11, JAK3, TAS2R4, HTR4, OR8K3, OR4B1, OR12D2, OR7G1, RGS20, RAC2, OR52W1, PDPK1, F2R, OR5AK2, VIPR2, CXCR4, GPR68, GIPR, S1PR3, GNG12, TAS2R8, SOS2,
OR13C5, FFAR1, OR2T10, PYY, HTR1B, DGKB, OPRD1, GCGR, OR5I1, CXCL6, OR13C3, CXCR6, OR5B17, OR7E24, CCL21, OR9Q2, CDC42, OR51J1, MC4R, KALRN, AKT3, GPBAR1, P2RY12, OR10P1, AVPR1A,
OR10S1, OR52E5, GNB3, OR10D3, OR52P1, TAAR3P, OR5T2, NPBWR1, OR4A15, NPY4R, NPW, IL5, MC1R, RASGRP1, OR7D4, HEBP1, OR4N4, OR6Y1, OR5H2, GNRHR, OR51A7, AVPR1B, OR10K2, AGTR2, OR2M4,
OR4K14, OR6P1, OR5H6, GRM2, OR2H1, OR10G8, OR6C2, FGD2, PRKCQ, CCR2, OR2M7, OR1J2, CCK, OR4F17, OR5A2, OR51B4, PLCB1, OR7C1, PIK3R6, XCL2, OR6B1, OR10H1, OR1F1, PDE4A, CCR10,
OR9A2, OR5V1, OR52K1, OR5P3, TACR3, OR52A5, FGD4, KISS1, OR6N2, UTS2R, RGS6, CNR2, PROKR2, TAS2R40, OR14L1, OR8U1, OR5M10, OR1J4, OR2M2, PDE1A, ARHGEF3, OR13C2, OR4C5, OR2T33, OR4K15,
OR51M1, ADCY4, DGKI, OR8D2, S1PR2, OR8K1, IL3, OR6T1, OR4S2, CXCL16, OR3A2, HTR1F, TIAM1, CCR8, OR51F2, GNB4, CSF2RA, P2RY11, GLP2R, FPR2, PTH2R, CXCL10, OR5J2, RHO, PDE2A,
CHRM1, OR2S2, RXFP4, FFAR3, OR5H15, OR2B3, CASR, NPY, GPR4, OR2M5, OR6C1, RHOA, OR4K2, CNR1, RXFP1, OR2T35, OR4A4P, OR52R1, OR4F15, OR10G9, GRK5, TRH, CCR3, OR51B2, RHOC,
POMC, OR52E1, HCRTR1, ARHGEF25, PDE7A, ADCY8, OR5AU1, PTHLH, OR2B8, OR4M2, OR51T1, GPR132, MCHR1, OR4X1, HTR2A, OR2A14, OR3A4P, OR2L8, EDN3, NMUR1, OR2AE1, OR8J2, TAS2R5, OR4N2, OR4F21,
PROKR1, OR2AT4, OR8U3, OR5T1, NTS, OR1M1, OR2T11, P2RY10, OR5P2, OR10T2, OR2B6, MCHR2, OR1N2, GNAI3, DRD1, OR2A2, OR5B12, OR2G3, ADCY7, OR7A10, TAS2R3, OR1N1, OR10AD1, PDE4B, OR2T1,
ANXA1, TAS2R10, QRFPR, OR52K2, CRHR2, CCKBR, RGS12, MTNR1A, OR1L4, CCL19, OPRM1, OR1E1, OR52B2, ADRA1B, OR5H14, OR4A5, CXCR1, CXCL1, OR2W1, OR3A3, GHRHR, C5, NTSR2, PLEKHG2, OR4F5,
OR14J1, OR1L6, OR6K3, TAS2R20, SCT, OR8B4, UTS2B, PROK2, NMU, OR1D5, OR10A2, NGEF, ADRB2, GNAT3, TBXA2R, S1PR4, PIK3CA, ARHGEF18, OPN3, OR8K5, NTSR1, PLCB4, PDE11A, OR52E6, OR2T2,
OR2G6, NPY5R, OPRK1, OR2T12, OR8G1, SOS1, TAS2R19, OR56A5, ROCK1, DGKH, MC5R, CXCL2, OR52N2, OR2M3, OR7G2, OR2AG1, OR8H1, RGS7, HRH4, OR5AS1, OR52L2P, OR14C36, OR5L2, OR8B8, OR4K3,
OR2Y1, OR2L5, OR8J1, OR1E3, OR51V1, RGR, F2RL2, CCL16, NPY1R, TAAR2, OR2A7, ADORA1, OR14A2, OR1Q1, OR4D5, GNG2, OR6V1, OR6C6, CRHR1, OR10AG1, OR10A3, IAPP, OR6Q1, TRPC6, ADRA1D,
OR5D16, PLEKHG5, HTR5A, PTGER3, TSHR, OR1L3, OR4F4, CCL20, OR10Q1, OR5M1, PDE7B, OR10A7, P2RY13, OR5F1, OR2A12, OR4D2, OR4C13, ARHGEF17, OR8D1, OR10V1, TAS2R39, IL5RA, OR5M3, OR51L1, ADCY3,
ROCK2, OR2J1, GPR18, TAS2R14, VAV1, CCR5, OR8H2, GNGT1, ADRA2A, TACR1, OR10A5, CCL27, OR2A25, OR52E4, MLNR, GPRC6A, GALR2, OR4C15, OXT, PIK3R1, OR5K2, OR5AK3P, TAAR5, TACR2, OR10A4,
MCF2, TAC1, P2RY14, GAST, OR9I1, OR4K1, OR5M11, OR11L1, ADRA2C, ITSN1, CCL25, VAV2, XCL1, LPAR6, GCG, NMUR2, OR2C1, OR6C68, GNRH1, OR5AN1, HTR2B, OR5T3, PIK3R3, MGLL, OR10H5,
NPB, RGS11, GPR65, OR51A2, ARHGEF11, OR52I1, ADRB3, ABR, GNAT1, OR10G3, NPFF, RGS4, RAMP3, CHRM5, GHSR, RLN2, GNAQ, TAAR9, OR5AC1, OR11H6, OR52N4, MC3R, PMCH, OR5K1, OR2T6,
RGS8, OR10J5, OR1E2, HCAR2, CCL5, OPN5, OR8U8, OR51G1, OR5M8, OR6F1, HCAR1, HTR6, CALCR, GNG7, PRKCB, ARHGEF4, OR5B21, OR52A1, OR56B2, TAS2R30, HRH1, OR12D3, BDKRB2, OR3A1, OR51E1,
GLP1R, OR2F2, GNAI2, BRS3, DAGLB, OR2H2, ARHGEF6, TRPC3, SSTR3, OXER1, XCR1, OR1D4, PRKCH, GNG11, GNAT2, PDE4D, OR10H2, FSHR, OR51H1, GRPR, GAL, ADORA3, OR10W1, ARHGEF9, OBSCN,
PTGFR, OR8H3, CALCA, CXCL12, PDE10A, DRD2, LPAR4, GNAZ, OR4Q3, DGKQ, OR13J1, PF4, NPS, S1PR5, CHRM2, OR8I2, OR10K1, OR2A4, HTR1D, NPSR1, OR1F12P, OR2AP1, OR5D14, ARHGEF7, GRM4,
ADM2, OR13D1, OPN1MW, OXTR, OR6C4, NPY2R, NPBWR2, SSTR5, GNA13, GABBR1, OR2J3, OR5B3, HRH2, OR1J1, F2RL1, OR10R2, OR56A3, OR2B11, OR5AC2, OR14K1, OPRL1, TRPC7, OR6C74, SHC1, NET1,
ARHGEF16, RGS17, OR9Q1, OR4D1, ADRB1, OR51S1, TAC3, RHOG, PIK3CD, OR11H4, RAMP1, GRP, OR1K1, KISS1R, OR2A5, ADRA1A, OR2B2, OR10J6P, F2RL3, P2RY2, NPFFR2, OR2W6P, SAA1, PIK3CG, DGKA,
OR56A4, CXCL13, OR52E2, OR2Z1, OR51G2, OR2L3, GRM6, TAAR6, HCRTR2, OR8G2P, OR2T4, OR2T3, OR13G1, PDE3A, SSTR4, OR8U9, OR52M1, ADM, PTGER1, OR5AR1, OR5K4, OR2L2, OR52B6, OR4C11, OR4E1,
OPN4, QRFP, RGS18, HTR7, OR6K2, OR6K6, EDNRA, OR52H1, DRD4, OR4K5, CCR9, NMB, CCL23, CRH, OR1C1, P2RY4, OR2W3, OR2K2, LPAR5, JAK1, GNG3, CXCR5, C5AR1, OR52D1, OR6X1,
OR4P4, PRKCA, PPBP, C3, OR2D2, OR52A4P, OR9G1, SCTR, OR7G3, OR51B6, OR4C45, TRHR, OR6B2, GNA12, OR2V2, TAS2R9, DGKD, AKT1, GNB2, OR6M1, OR1A1, OR2T7, OR6N1, AGTR1, OR10J1,
GABBR2, OR5AL1, CCR1, SUCNR1, PPY, RASGRP2, OR2A1, OR7D2, FGD1, OR11G2, OR10X1, OR9K2, RGS9, OR5B2, OR56B4, ITPR2, OR8A1, RAC1, GRK2, PLXNB1, ITPR3, PENK, TAS2R45, APP, GNB1,
PNOC, LHCGR, RAMP2, OR4F6, RHOB, TAAR8, GRB2, FSHB, C3AR1, GALR3, OR4C16, APLNR, PRKCD, PIK3R5, FGD3, OR8B12, PDE3B, OR10G4, OR10D4P, INSL3, OR6J1, OR11A1, GNG13, OR10J3, OR51B5,
FFAR2, OR2D3, NMS, ADORA2B, AGT, OR5D13, EDN2, OR5C1, PRKCG, OR1F2P, OR4N5, CXCL11, DRD5, OR4K13, OR5L1, PROK1, GNRH2, DGKK, GIP, ADCY9, INSL5, OR8B3, GNG4, PTH, OR7A5,
CCL28, LPAR3, PIK3R2, OR2C3, OR5H1, OR4M1, OR13H1, IL2RB, OR2F1, PDE4C, OR11H1, CYSLTR1, TAS2R46, OR5D18, DGKZ, RXFP2, TAS2R50, TRIO, OR9A1P, OR7A17, OR2J2, OR52Z1, NPFFR1, OR14A16, OR4E2,
CXCR2, SSTR2, DGKE, CHRM3, ADCY6, GHRH, MLN, TAS2R1, OR13F1, PTGDR, DAGLA, OR10G6, OR1L8, OR51I2, OPN1LW, ADCYAP1, OR8S1, OR6C75, OR13C9, OR4C12, PDE1B, OR4D10, OR5AP2, OR4F3, SST,
GNG5, GPR17, TAS2R60, LPAR1, OR1I1, OR4K17, OR4C6, OR2W5, ADORA2A, OR2T5, APLN, OR2T27, S1PR1, OR8J3, GNG10, ARHGEF2, CALCRL, TAS2R38, OR6C65, PRKCE, OR10G2, OR7A2P, OR5K3, OR51D1, OR9G4,
PTGER2, TAS2R41, OR4A8, ARHGEF1, OR6S1, RXFP3, RASGRF2, AKAP13, OR6C76, PTH1R, ADRA2B, OR2AJ1, GNGT2, GPER1, OR2AK2, CGA, CCR7, OR4C46, OR2G2, AKT2, GPR55, OPN1SW, GALR1, F2, OR52N1,
OR4C3, RLN3, AVP, PDYN, OR5W2, OR4X2, ADCYAP1R1, OR52B4, OR8G5, OR51I1, OR7C2, GRM7, OR2V1, GRM1, PLCB2, OR6A2, OR13C8, RGS14, CXCR3, TAS2R16, JAK2, AVPR2, OR4S1, TIAM2, PLCB3,
GNAS, IL3RA, GRM3, TAS2R42, PTGER4, KNG1, ADCY1, UTS2, OR8B2, OR8D4, OR2AG2, ARHGEF12, ADCY2, FPR3, RGS1, PIK3CB, NMBR, TAS2R7, OR5G3, CXCL5, OR5A1, TAS2R43, HCAR3, ACKR3, MC2R,
OR1P1, OR56A1, GNAL, OR9G9, LHB, OR52J3, PDE8B, OR10J4, OR11H2, EDNRB, OR10Z1, RGS10, CXCL3, RGS21, MCF2L, CYSLTR2, CCR4, OR51Q1, OR10H3, OR2T29, GNB5, ARHGAP4, CCR6, OR52L1, OR13C4,
OR2T34, CHRM4, OR4A16, OR1D2, PDE8A, OR4D9, TAS2R13, OR1B1, OXGR1, SSTR1, HTR1E, P2RY6, LPAR2, CALCB, LTB4R2, IL2, OR10H4, OR6B3, CSF2, HCRT, HTR2C, OR1L1, GNRHR2, GNA11, OR1S1,
OR1S2, RGS19, OR52I2, OR2I1, OR6C3, OR1G1, PTGIR, OR6C70, OR52N5, TSHB, BDKRB1, GNAI1, OR10AC1, GNA15, GHRL
